Gene set: Golgi Cisterna Membrane (GO:0032580)
Species: Homo sapiens
Database: Enrichr library GO Cellular Component 2026
Set type: genes annotated to a Gene Ontology cellular component
Resource: http://www.geneontology.org/

Genes (31):
ATL1, GOLGA8Q, GOLGA8A, GOLGA6C, GOLGA8M, SLC30A5, GOLGA8N, SGMS1, GOLGA8H, GPHRA, GOLGA8R, TMEM115, ATP2C1, GOLGA8B, TMEM87A, GOLGA8G, RAB21, GOLGA6B, GOLGA2, GOLGA8T, GOLGA8S, ST3GAL1, TMEM87B, GOLGA6D, NSG2,
GOLGA6A, SLC30A7, GOLGA8K, GPHRB, GOLGA8J, GOLGA8O
